Organism: Homo sapiens
Source: HGNC gene groups

Members (3):
- SRPK3
- SRPK1
- SRPK2

Gene group: SRSF protein kinase family (SRPK)
SRSF protein kinases (SPRKs) constitute a subfamily of CMGC serine-threonine kinases that specifically phosphorylate serine residues within regions that are rich in serine-arginine dipeptide motifs, also called SR domains. The serine-arginine splicing factors (SRSFs) are the primary substrates for the SRPKs. References: PMID:40176684, PMID:21205200.
Identifier: HGNC group 3483
Parent terms: subgroup of CMGC kinase families
